eosinophil fate commitment
Macaca mulatta, Gene Ontology annotations

The process in which the developmental fate of a cell becomes restricted such that it will develop into a eosinophil cell. A eosinophil is any of the immature or mature forms of a granular leukocyte with a nucleus that usually has two lobes connected by one or more slender threads of chromatin, and cytoplasm containing coarse, round granules that are uniform in size and which can be stained by the dye eosin.

Identifier: GO:0035854
Synonyms: eosinophil cell fate commitment
Parent terms: is a cell fate commitment; part of eosinophil differentiation
Aspect: biological process
Evidence codes: IEA electronic annotation

Genes annotated directly (2):
- GATA1 (GATA binding protein 1): involved in, IEA
- GATA2 (GATA binding protein 2): involved in, IEA
